Organism: Homo sapiens
Source: Enrichr library ARCHS4 TFs Coexp
Set type: genes whose expression correlates most with the named gene across public RNA-seq samples
Resource: http://amp.pharm.mssm.edu/archs4

Genes (299):
AADAT, AASDHPPT, ABI2, AC016700.4, ACTL6B, ACTR6, ACVR2A, ADD2, ADNP, AKAP9, AKT3, AL365202.1, AMN1, AMPH, ANKRD20A19P, ANKRD36B, AP006285.1, AP006285.2, APC, ARID4A, ARK2C, ARMH4, ASAH2B, ASB8, ASXL3,
ATAT1, ATL1, ATP6V1A, ATR, ATRX, BCL11A, BEX1, BEX2, BEX4, BLCAP, BRD3, BTBD8, C18orf32, C20orf202, C2orf92, C4orf17, CABP4, CALM2, CATSPER2P1, CCDC148, CCDC88A, CCDC90B, CD200, CDH8, CDKL5,
CEP15, CEP170, CEP170P1, CFAP97D1, CLLU1, CNOT7, CPT1C, CRMP1, CSRNP3, CTD-2298J14.1, CTNNA2, CXADR, CXXC4, DAAM1, DCX, DIP2C, DPYSL2, DPYSL5, DUSP12, EFR3B, ELAVL2, ELAVL4, ELMO2P1, ELOVL6, EPHA5,
EPM2AIP1, ERC1, ERV3-1, ETNK1, FADS6, FAM110B, FAM13C, FAM234B, FEZ1, FGD4, FGF13, FNBP1L, FOXG1, FXYD6, FZD3, GABRA2, GDAP1, GDAP1L1, GET1, GNG2, GPRASP2, GRIA1, GRM7, GSTA4, HDAC2,
HSDL1, HUNK, IFT22, INA, INSL6, IP6K2, JAKMIP2, JPT1, KANSL2, KB-1247B1.1, KBTBD6, KCNQ3, KCTD19, KDM5B, KHDRBS2, KIDINS220, KIF21A, KIF3A, KIFAP3, KLC1, KLF7, KLHL7, KRT8P3, LLNLF-187D8.1, LMO3,
LRRC49, LRRC55, LRRC7, LRRTM2, LRRTM4, LYSMD1, MACROH2A2, MAGED4, MAGED4B, MAGI3, MAP1B, MAP2, MAPK10, MARCHF6, MATCAP2, MLLT11, MORF4L1, MORN4, MPDZ, MRFAP1, MRPL42, MSANTD3-TMEFF1, MTCO1P25, MTND4P30, MYT1L,
NAP1L3, NDUFA5, NECAP1, NHSL1, NLGN1, NLGN3, NOL4, NOL4L, NOVA1, NPFFR1, NREP, NUDT11, NYAP2, OR11A1, OR6M1, PAFAH1B3, PAIP2, PAK3, PAK5, PARP2, PCDHA10, PCDHB16, PCDHB2, PDS5B, PFN2,
PGAP1, PGM2L1, PHACTR3, PHF6, PJA1, PKD1L2, PKIA, PMCHL2, PORCN, PPP2R2B, PSPHP1, PTBP2, PTCHD1, PTPRO, PTS, RAB18, RAB33A, RAD52, RALGPS1, RASAL2, RBFOX2, RBM4B, REEP1, RIMKLB, RNFT2,
RO60, RP1-27O5.3, RP11-138C24.2, RP11-17M15.2, RP11-208G20.2, RP11-307A17.2, RP11-403B2.10, RP11-460E7.8, RP11-50D9.4, RP11-536P16.2, RP11-635N19.2, RP11-749H20.3, RP11-767L7.1, RP11-83M16.4, RP3-419C19.3, RTN1, RUFY2, RUNX1T1, SCN3A, SCN3B, SEMA4F, SERF1A, SETBP1, SGIP1, SHPRH,
SIGLEC11, SLC35E2A, SLCO5A1, SLITRK1, SMAD9, SNTG1, SNX27, SOX11, SOX4, SPINK13, SPMAP2L, SRGAP1, SRP9, SSBP2, STMN1, SUZ12P1, TAF1L, TCF4, TERF2IP, THAP5, THAP6, TIA1, TIMM9P2, TM2D3, TMEM105,
TMEM108, TMEM167A, TMEM35A, TRAPPC13, TRIM36, TRMU, TRO, TTC3, TUBA1A, TUBB2A, TUBB2B, TUBB2BP1, TULP4, UBE2F-SCLY, UBR1, USP11, USP46, USP9YP14, VEZT, VN1R85P, VTA1, WASF1, WDR47, WNK3, WSB1,
XPR1, YWHAQ, ZC2HC1A, ZDHHC15, ZDHHC17, ZNF138, ZNF195, ZNF221, ZNF250, ZNF286B, ZNF300, ZNF382, ZNF426, ZNF433, ZNF491, ZNF527, ZNF570, ZNF620, ZNF682, ZNF714, ZNF839P1, ZNF891, ZNF91, ZSCAN29

Gene list: ZFP37 human tf ARCHS4 coexpression
